Organism: Rattus norvegicus
Source: Alliance of Genome Resources disease annotations
Evidence codes: IEA electronic annotation

Associated genes (2):
- Abca4 (ATP binding cassette subfamily A member 4): implicated via orthology, IEA based on ABCA4 (Hsa)
- Impg1 (interphotoreceptor matrix proteoglycan 1): implicated via orthology, IEA based on IMPG1 (Hsa)

Disease: retinitis pigmentosa 91
A retinitis pigmentosa characterized by night blindness and constriction of visual fields, with bone-spicule pigmentation, attenuation of retinal vessels, and optic disc pallor on funduscopy that has material basis in heterozygous mutation in the IMPG1 gene on chromosome 6q14.
Identifier: DOID:0061106
Synonyms: BCAMD; benign concentric annular macular dystrophy; bull's eye maculopathy; Concentric Annular Macular Dystrophy; MCDCA; RP91
Parent terms: is a autosomal dominant disease; is a retinitis pigmentosa; is a macular degeneration
